Organism: Homo sapiens
Source: Harmonizome dataset DisGeNET Gene-Disease Associations
Set type: disease
Association: gene-disease associations curated from genetic association studies
Measurement: genetic association by data aggregation from genome-wide association and other genetic association studies

Genes (14):
AKT1, CASP3, CDH1, CXCL12, CXCR4, ERBB2, FZR1, MMP2, MMP7, MMP9, NECTIN2, SDC1, TIMP1, TIMP2

Gene set: Feline Mammary Carcinoma
Link: https://www.disgenet.org/browser/0/1/0/C4329988
